Trisomy 2 mosaicism
Homo sapiens, Enrichr library Rare Diseases GeneRIF ARCHS4 Predictions

Set type: genes associated with a disease
Resource: https://www.ncbi.nlm.nih.gov/gene/about-generif

Genes (200):
ABL1, AC004381.6, AC006014.7, ACIN1, AKAP17A, ALDH1A2, ANKHD1-EIF4EBP3, ANKRD52, ANP32B, ARHGAP40, ATAD2, ATXN2L, BAG6, BLTP2, BP-2189O9.2, BUB1, BUB1B, C6orf136, CAD, CCAR2, CDC45, CDC6, CDCA5, CDK12, CDK5RAP2,
CHAF1A, CHD4, CHERP, CLUH, CMTR1, CNOT1, CPSF1, CPSF7, CTD-2200P10.1, DAZAP1, DDB1, DDX23, DDX39A, DDX4, DDX42, DHRS2, DHX38, DIAPH1, DMRTB1, DNM2, E2F1, EIF2AK1, EIF3B, EIF4G1, EP400,
ESPL1, FAM178B, FANCI, FKBP6, FOXM1, FUS, GANAB, GATAD2A, GCN1, GRB7, HCFC1, HDAC1, HDAC7, HDGF, HERC5, HIRA, HNRNPA3, HNRNPL, HNRNPUL1, HORMAD2, HOXD1, HUWE1, HYOU1, ILF3, INCA1,
INCENP, KDM5C, KHSRP, KIF2C, KIFC1, KMT2B, KPNB1, LARP1, LDB1, LMNB2, LRRC59, MAJIN, MCM2, MCM3, MCM3AP, MCM4, MDC1, MEIOB, MEPCE, MKI67, MOGS, MTCO3P39, MYBL2, MYO19, NCAPD2,
NCAPD3, NCAPG2, NCAPH, NSD2, NUP153, NUP188, NUP205, NUP210, NUP214, ORMDL3, OSBP, OTUD5, PCNA, PHF19, PHF8, PKN3, PLCG1, PLEKHG4, PMFBP1, POLD1, POLE, POM121, POU5F1P5, PRAME, PRC1,
PRKCSH, PRPF19, PRPF8, PRRC2A, PSMA8, PSMD3, PTBP1, PYCR2, RAD51AP2, RANGAP1, RCC1, REEP4, RIBC2, RP11-12A20.12, RPL23AP47, RUMY4, SACK1D, SETD1A, SF1, SF3A1, SIRAL2, SLC1A5, SLC25A31, SLC35G1, SLC39A7,
SLC4A11, SMC1A, SMC1B, SMC4, SMPD4, SND1, SNRNP200, SPAG5, SPATA22, SPATA33, SPO11, SRCAP, SRRM2, SRRT, SSRP1, STARD3, STAU1, STIP1, SUPT6H, SYCE1, SYCP1, SYCP2, SYVN1, TACC3, TAF15,
TAF4B, TASP1, TCF3, TEX13D, TEX19, TFDP1, TOPAZ1, TP53TG3B, TPX2, TRIM28, TRIP13, TRRAP, TUFMP1, U2AF2, UBL4A, UBR4, UBTF, UPF1, URB1, VARS1, XK, XPO7, XRCC6, ZCWPW1, ZNF415P1
